Organism: Homo sapiens
Source: Harmonizome dataset WikiPathways Pathways 2024
Set type: pathway
Association: protein-pathway associations from curated pathways
Measurement: association by literature curation

Genes (16):
INS, BCL2L11, SLC2A4, ADIPOQ, CDKN1C, CREB1, FOS, PPARG, CRP, CDKN1A, VEGFA, CDKN1B, POMC, VAMP2, IL6, YAP1

Gene list: Galanin receptor pathway
Link: https://www.wikipathways.org/pathways/WP4970.html
